Relations of Homo sapiens MEIS1 in curated interaction databases, through Pathway Commons

MEIS1 interacts with ASCC3 (HPRD) [PMID 17000644]; ATF2 (BIND) [PMID 15546613]; ATXN2 (HPRD) [PMID 17000644]; ATXN2L (HPRD) [PMID 17000644]; C5orf24 (IntAct/BioGRID) [PMID 28514442, 33961781]; CARTPT (BioGRID) [PMID 33961781]; CCDC120 (IntAct/BioGRID) [PMID 28514442, 33961781]; CLK3 (HPRD) [PMID 17000644]; COL20A1 (IntAct/BioGRID) [PMID 28514442]; CREB1 (IntAct/BioGRID) [PMID 20159610, 20541704]; CREBBP (IntAct/BioGRID) [PMID 20541704]; CRTC1 (IntAct/BioGRID) [PMID 20541704]; CRTC2 (IntAct) [PMID 20159610]; CTNNB1 (BIND) [PMID 15735679]; DDB2 (HPRD) [PMID 17000644]; DNAAF8 (IntAct/BioGRID) [PMID 28514442, 33961781]; DNAJB3 (BioGRID) [PMID 33961781]; E2F1 (BIND) [PMID 11799067, 12629508, 15619620]; E2F3 (BIND) [PMID 11799067]; E2F4 (BIND) [PMID 11799067, 15525513, 15782160]; EMX2 (IntAct/BioGRID) [PMID 20211142]; EN1 (BioGRID) [PMID 33961781]; ESR1 (BIND) [PMID 15345050]; ETS1 (IntAct/BioGRID/HPRD) [PMID 18692240]; FAM222A (IntAct/BioGRID) [PMID 28514442, 33961781].
MEIS1 interacts with FAM98A (HPRD) [PMID 17000644]; FLI1 (BIND) [PMID 16007217]; FMO2 (BioGRID) [PMID 22242598]; FOXC1 (IntAct/BioGRID) [PMID 25609649]; FOXO3 (BIND) [PMID 15688014]; HIF1A (BIND) [PMID 15780936]; HOXA10 (HPRD) [PMID 9343407]; HOXA11 (HPRD) [PMID 15617687]; HOXA13 (HPRD) [PMID 16087734]; HOXA2 (HPRD) [PMID 15617687]; HOXA5 (HPRD) [PMID 15617687]; HOXA7 (HPRD) [PMID 9405651]; HOXA9 (BioGRID/HPRD) [PMID 9343407, 10082572]; HOXB1 (HPRD) [PMID 10373562]; HOXB13 (HPRD) [PMID 9343407]; HOXB4 (HPRD) [PMID 15617687]; HOXB8 (HPRD) [PMID 15617687]; HOXC11 (IntAct/BioGRID) [PMID 20211142]; HOXC13 (HPRD) [PMID 15617687]; HOXD10 (HPRD) [PMID 10523646]; HOXD11 (HPRD) [PMID 9343407]; HOXD12 (HPRD) [PMID 9343407]; HOXD13 (HPRD) [PMID 15617687]; HOXD4 (HPRD) [PMID 10523646]; HOXD9 (BioGRID) [PMID 10523646].
MEIS1 interacts with JUN (BIND) [PMID 15546613]; LBX1 (HPRD) [PMID 17000644]; LMX1B (IntAct/BioGRID) [PMID 26186194, 28514442, 33961781]; LRPAP1 (HPRD) [PMID 17000644]; MAB21L1 (IntAct/BioGRID) [PMID 26186194, 28514442, 33961781]; MAB21L2 (IntAct/BioGRID) [PMID 26186194, 28514442, 33961781]; MAGEA9 (BioGRID) [PMID 33961781]; MAGEA9B (BioGRID) [PMID 33961781]; MAML2 (BioGRID) [PMID 20541704]; MAP3K20 (BioGRID) [PMID 33961781]; MBD1 (BIND) [PMID 14633992]; MBD2 (BIND) [PMID 14633992]; MBD3 (BIND) [PMID 14633992]; MCAT (HPRD) [PMID 17000644]; MECP2 (BIND) [PMID 14633992]; MEIS2 (IntAct/BioGRID) [PMID 26186194, 28514442, 33961781]; MTRF1 (BioGRID) [PMID 33961781]; MYC (BIND) [PMID 15780936]; MYOD1 (HPRD) [PMID 10471746]; MYOG (HPRD) [PMID 10471746]; NCOR2 (HPRD) [PMID 17000644]; NUFIP2 (HPRD) [PMID 17000644]; OGDH (HPRD) [PMID 17000644]; ONECUT1 (BIND) [PMID 14988562]; PBX1 (BIND/IntAct/BioGRID/HPRD) [PMID 10082572, 10373562, 10471746, 10523646, 12520008, 20211142 and 2 more].
MEIS1 interacts with PBX2 (BIND/HPRD) [PMID 10082572, 12520008]; PBX3 (BIND/HPRD) [PMID 12520008, 15466398]; PBX4 (BioGRID) [PMID 33961781]; PBXIP1 (HPRD) [PMID 17000644]; PKNOX1 (HPRD) [PMID 10373562]; PML (HPRD) [PMID 17000644]; POLR2A (BIND) [PMID 15899964]; RBL2 (BIND) [PMID 15525513]; RBM33 (HPRD) [PMID 17000644]; RLF (HPRD) [PMID 17000644]; RTCA (BIND) [PMID 12520008]; SHMT2 (BioGRID) [PMID 22658674]; SP1 (BIND) [PMID 15780936]; SUMO2 (HPRD) [PMID 17000644]; SUMO3 (IntAct) [PMID 17000644]; TAF1 (BIND) [PMID 15899964, 15988478]; TBX5 (BioGRID) [PMID 35182466]; TCF3 (HPRD) [PMID 10471746]; TLX1 (IntAct/BioGRID/HPRD) [PMID 11342305, 16357834, 19559479]; TLX2 (IntAct/BioGRID) [PMID 20211142]; TLX3 (IntAct/HPRD) [PMID 15466398, 20211142]; TOMM40 (HPRD) [PMID 17000644]; TP53 (BIND) [PMID 15780936, 16009130]; TRMT10B (IntAct/BioGRID) [PMID 21988832]; TSR1 (HPRD) [PMID 17000644].
MEIS1 interacts with XCL1 (IntAct) [PMID 33179750].